Organism: Homo sapiens
Source: miEAA, NPInter mature

microRNAs (26):
- hsa-miR-29b-1-5p
- hsa-miR-23b-3p
- hsa-miR-3144-3p
- hsa-miR-149-3p
- hsa-miR-412-3p
- hsa-miR-203a-3p
- hsa-miR-548u
- hsa-miR-106a-3p
- hsa-miR-3157-5p
- hsa-miR-485-3p
- hsa-miR-9-3p
- hsa-miR-578
- hsa-miR-940
- hsa-miR-335-3p
- hsa-miR-936
- hsa-miR-4262
- hsa-miR-181a-3p
- hsa-miR-543
- hsa-miR-3174
- hsa-miR-4305
- hsa-miR-1197
- hsa-miR-181c-3p
- hsa-miR-1910-5p
- hsa-miR-181d-5p
- hsa-miR-181b-5p
- hsa-miR-603

microRNA set: GNA12
